Organism: Arabidopsis thaliana
Source: AGRIS AtRegNet (part 2 of 5)

DAP-seq targets, PMID 27203113, continued:
AT3G49490, AT1G76892, AT1G27670, AT1G59675, AT5G62830, AT5G49665, AGL19, LRX1, AT1G10280, AT5G53048, AT3G42922, SWEET6, AT1G63105, AT3G43410, AT3G23020, AT5G52065, AUX1, AT2G12325, AT3G33070, AT4G23610, XIG, RIBA2, AT1G42320, AT4G24015, AT1G21960,
AT5G04030, UMAMIT32, IAGLU, AT3G58020, AT3G51750, NOGC1, sks12, AT2G38510, TBL31, BSK10, MIR832, AT1G13670, AT5G28773, CLUB, AT4G29050, AT3G51450, AT2G35290, AT5G03430, AT2G40620, AT3G26100, SUMM2, AT2G15420, AT4G05150, AtS40-3, AT3G24490,
AT4G31620, AT1G11150, AT4G36500, WPP3, AT2G38544, TIP2, SFR2, AT2G40560, AT3G26260, AT1G30820, AT5G22140, CYP705A1, AT3G50040, BON2, AT5G36280, AT1G68935, CAM7, PIL2, AT1G62240, AT2G17540, AT4G35690, AT1G71370, PNC2, VPS35C, AT3G24120,
AT5G53480, LEA7, AT2G12650, AT5G28928, AT5G64130, VSR3, AT4G11375, emb2386, AT2G13335, AT2G22942, AT4G19770, AT3G44190, AT3G49070, AT5G29020, AT3G14205, GRP16, NDR1, AT3G29420, AT3G45200, AT5G57785, AT2G07200, AT5G28073, AT4G18380, SRF6, APK2A,
AT2G24834, AT1G11265, AT4G24977, AT4G13490, COX10, RUB1, AT2G12000, ATPMEPCRC, AT5G48500, LCR3, BGLU17, PUB39, CVL1, SULTR1;1, AT1G23110, ECT7, VHA-A1, AT3G23900, AT1G56300, TSO1, GXM3, DOT5, TBL22, SK16, AT5G15725,
AT4G15050, AT4G01570, AT5G45520, AT2G42640, SBT4.13, CYTC6A, CYP71B5, AT5G45510, AT5G36226, AT2G19730, EMB2773, LAC14, SAUR29, MEE13, AT4G28420, AT1G33100, CPNIFS, AT5G11310, RAP2.10, AT4G32340, AT4G23590, PEN1, AT5G28935, AT1G36250, AT1G54790,
AT2G44930, SDG38, UPL4, AT3G47836, AT2G23680, PORB, AT1G37113, emb1379, AT4G23050, AT5G12280, AT1G26990, AT1G62766, AT5G27690, AT5G43930, AT1G33600, PHL1, AT5G35910, AT1G11320, AT1G27030, AT3G19520, BBX29, AT5G49120, AT5G48240, AT5G65910, AT4G14290,
AT1G32530, CKX5, AT1G07990, DTX35, CKA2, Tic20-I, AT1G41855, AT3G61185, SCC3, AT4G04255, AT5G40190, AT2G23960, AT4G00170, AT1G78460, AT5G41120, PLIM2a, AT1G21730, AT5G54661, AT5G28235, GA3OX2, AT3G23310, AT4G09587, AT3G04180, AOP1, AT4G29370,
SIP1, AT5G27160, AT4G29100, AT2G45040, AT5G49760, PSAE-1, AT3G06000, CLE43, AT2G04930, AAP7, EMB1030, AT2G19802, AT2G34170, AT2G17305, MEE34, AT3G53250, AT4G09420, AT5G39460, AT3G26800, AT4G14160, AT4G19720, AT4G09649, MIR159a, AT1G31670, AT3G42890,
AT2G30230, AT4G14920, AT3G10585, ESP4, AT1G55400, AT1G75710, AT2G14878, AT3G20920, AT3G42200, AT4G07330, ZPR3, EXPA6, TPPB, AT3G55677, AT3G58000, tny, AT1G55790, AT3G62499, ENOC, AT1G17930, CYP71A14, AT3G07250, AT1G58040, AT2G02890, PLA2A,
AT1G11040, ATHAL3B, CSLG1, AT1G32720, PUM17, AT2G11970, AT3G16020, AT3G59415, AT1G48810, FLN1, CNGC18, AT3G06160, AT5G64420, AT1G35735, HTR12, SULTR2;1, ARI11, AT2G04034, ZIP7, AT3G14830, AT1G10780, CDA1, AT3G63006, LHCB4.3, ATSIK,
CYP72A10, AT2G30820, AT1G24440, AT1G31490, AT1G52090, AT1G16750, AT2G06822, MYR1, eEF-1Bb1, AT3G05990, AT3G22580, ABI5, AT4G08780, AT5G60710, AT2G18690, IQD22, COR15A, TEL2, AT4G34320, AT2G28090, AT3G19100, AT1G72410, HSL1, AT4G13495, OXS3,
AT4G00290, AT5G42825, PAB5, AT5G18940, AT5G54420, FUT3, GYRA, AT5G54320, PNG1, AT3G18230, AT3G11450, AT5G15110, AT5G39920, HEC2, YDA, AT5G44960, OLEO3, MIR397a, AT5G45310, ALY3, ACDO1, AT2G16750, SFH3, AT3G44280, AT5G50360,
CYP707A1, AT5G32345, AT2G22320, OFP9, TUA6, AT2G06985, AT2G31040, GPX2, AT3G14172, AT1G30430, AT3G25430, AT3G48900, ALDH3I1, AT5G61140, AT1G17340, AT5G12070, AT4G04925, AT3G48745, RBL6, AT3G59780, OFP5, CAO, AT3G27910, AT4G39820, AT1G11880,
AT3G42924, AT4G06535, AT3G23090, AT5G22700, AT4G37220, AT2G12160, AT3G27360, AT2G47880, AT2G45340, AT4G38090, AT2G21860, AT1G49560, EIF4A-2, AT5G26160, AT4G04750, ADT1, AT3G23633, AT5G28200, SCRL15, BEE3, WAKL10, D6PK, ALN, AT3G42803, AT1G05920,
AT4G39970, AT1G05136, AT4G04245, AT2G34910, UAP56b, NAP12, AT2G46662, AT2G41670, GSTU15, AT4G13100, EMB3144, PLA2-DELTA, AT4G04070, AT1G61660, MIR405a, AT2G44030, AT4G21216, HIRA, HSI2, AT2G46230, AT4G08956, AT4G05585, AT5G59110, AT4G33625, AT3G50590,
AT1G54010, AT5G38610, AT3G25719, CEP2, AT5G64572, AT2G40230, AT3G09915, RL6, AT3G27470, UBC4, AT4G12680, AT1G76520, AT1G49900, AT4G37950, AT1G30282, AT2G36090, AT2G15830, AT4G16150, PP2-A14, AT5G43440, AT5G34871, ELF4, AT2G07520, BTS, AT5G06400,
CYN, AT1G05805, CYP71A15, RLT2, RD22, AT4G33945, AT1G41810, AT5G38510, ASG1, AT2G47050, PUB26, AT3G56880, AT1G51172, AT1G61095, AT1G62290, AT4G36270, AT3G01360, GEX1, AT4G22235, AT5G33285, RTL3, AT1G22060, AtPOT1b, GATA13, TUB2,
AT3G15870, AT4G11300, AT5G66530, AT3G02840, AT2G26440, AT2G10921, AT1G67910, PIN5, PAP21, EMB1674, AT5G66840, AT2G41410, AT1G28610, AT4G13505, HIPL2, AT1G51980, TIL, CIL, AT5G50000, PERK1, ALA1, AT2G04360, MIR850, AT1G48180, MSRB7,
AT1G47410, AT1G42590, AT1G04320, MLO6, AVA-P4, AT5G37150, SHH2, AT3G32112, AT3G14880, AT1G28720, AT1G78450, AT5G63990, AT2G05753, AT3G56050, AT5G17460, RABG3c, DRP3A, AT5G53010, AT3G44704, AT5G49950, EXPA15, XPL1, AT4G08530, AT4G15610, AT4G39020,
TPPE, RAB1A, PBS2, PIRL8, AK-HSDH II, AT3G53065, AT1G60240, GID1C, VHA-A, DAG1, AT3G28915, AT5G30520, AT1G32650, CYS2, CYP71B8, BPS1, AT4G14370, AT5G15400, LOB, AT4G25170, AT1G36920, AT1G64430, AT1G27385, RTFL14, AT1G69680,
MYB94, AT3G22030, emb2444, AT1G04280, NIP2, AT1G24160, AT2G20724, AT1G26620, AT3G45095, AT1G58561, AT4G00890, AT4G03570, SFC, AT4G30970, CRY2, PRR9, TBL41, GASA5, RAD51C, AT5G29602, AT5G28250, AT1G12100, AT3G33528, RLP44, AT2G33320,
LSU3, THO2, BGAL4, TPL, AT2G12760, AT5G61190, RABA5a, AT1G48510, AT1G71000, AT3G05165, AT1G62070, AT4G26542, AT2G38465, AT5G41810, SMO1-1, AT2G40430, AT5G40830, AT1G32690, AT1G04290, MIR849, AT1G75640, SLD1, MIR172a, AT1G47340, MYB99,
RBP47A, AT1G20180, PTAC16, PSRP2, AT1G04830, BRG1, AT3G60540, AT3G29410, AT3G30744, CHR34, AT3G24700, AT4G08720, AT3G05640, AT3G20705, CASP3, AT1G20100, AT2G03910, AT5G18610, AT1G42350, AT5G06740, AT2G20920, AT2G42760, SEC3A, AT1G36915, AT4G10600,
AGL79, YUC3, AT2G47390, AT2G03960, AT4G10910, DREB26, LCR53, MIR867, AT5G53740, AT5G37270, AT3G28010, AT4G39420, AT5G28897, ERF4, NAS3, AT3G17110, cPT4, AT3G18779, AT4G08990, AT1G67250, AT3G30847, AT4G33905, AT1G36740, AT2G40500, AT1G02770,
COBL11, AT5G44500, GLIP5, AT4G29310, AT3G50925, FAS1, AT5G59170, CYP96A10, AT5G49138, XTH20, AT5G20770, AT5G07980, AT4G33920, AT4G10613, AT5G19480, OTLD1, PRH75, AT1G27820, AT1G67180, AT1G52610, MIOX5, AT3G60680, AT1G36440, TFIIB, AT1G54880,
ATM, AT3G32940, AT1G69140, AT2G44430, AT2G15940, AT2G11950, GLK2, EDA6, AT3G62820, IDD12, AT2G19940, AT3G58760, 4CL8, ROC2, AT1G61065, AT1G09680, AT3G06750, AT1G36732, MYB90, KIN2, CYP710A3, NGA2, AT3G04330, AT5G20700, AT2G40110,
AT1G52810, AT2G10950, IDD4, AT3G60810, AT3G54366, AT3G19950, AT3G25080, PUP18, AT3G29634, AT5G04120, TRANS11, AT4G29710, AT3G45820, MYB27, AT4G34415, GATA12, POK, AT1G59725, ATL5, SOB3, AT4G07790, SYP72, AT1G58230, AT1G15760, AT3G47590,
AT1G50890, VND1, PEX4, Hrd1B, AT5G03995, AT3G08880, OTP85, AT3G44390, AT3G45840, NAC088, AT1G72510, AT2G25697, AT4G16710, AT1G47730, AT2G02498, AT5G24352, AT1G54445, CBL9, AT2G15010, CRT1, AT2G07521, AT2G33760, GLP9, AT5G35945, AT1G12850,
AT3G29620, AT4G01130, SCRL20, AT3G43730, AT2G31902, AT1G63300, AT2G38970, AT2G32730, AT4G07425, AT5G40310, AT2G19806, AT3G02250, TINY2, AT1G72790, AMT2, VEL2, BIG, AT3G26240, AT3G62060, AT1G73602, AT3G25840, AT5G61280, AT2G36730, LUP1, NPQ4,
AT4G37190, AT5G01760, AT1G64380, MCM8, AT2G19150, GDU4, AT5G07620, AT3G01430, TPS9, AT4G24410, AT2G10450, AT2G12646, AT5G38270, AT5G56980, M17, AT1G30830, AT1G73390, AT1G36272, DWF4, AT4G08275, HCF173, AT2G32320, AT5G01335, NAP5, TAF4,
LHCB4.2, PRR1, XTH10, AT2G30930, STO, AT5G34780, AT2G18600, AT1G44180, ERD3, AT1G21500, AT1G65541, ADH1, AT1G43005, AT4G39130, AT1G52857, AT5G45530, PHT1;8, AT3G27590, AT1G35990, AT4G15061, AT3G10185, RSH3, AT2G24755, AT5G22430, CHX15,
AT3G26000, UGD2, ATATH8, AT3G48940, AT2G14255, AT2G24870, AT4G02480, AT1G75670, CYP709B1, MCCA, AT3G43740, EXP3, AT3G46700, AT4G22620, AT1G20410, AT1G52870, PEL1, AT5G38440, CYCA2;3, PGP10, AT2G41890, MIR777, AT3G01472, AT2G43235, AT2G43210,
AT4G38930, AT4G10160, AT5G44770, ABCB1, AT1G61667, CPK29, AT3G52530, ACA10, AlaAT1, DAD1, AT5G27370, AT4G32060, AT3G29300, AT4G08630, ABI4, AT5G23110, AT5G35800, BGAL16, DSS1(I), GEK1, AT5G34840, AT5G28090, AT2G39865, AT4G35240, AT1G26690,
AT1G47495, STP4, AT1G67400, AT3G57010, AT1G28640, WOX12, AT2G32490, AT4G03150, AT2G43150, EMB2786, CHX10, SAG21, AT1G44224, Cpn60beta3, AT4G03695, NGA4, AT3G42535, ATK4, AT1G76370, CKB4, PRMT4B, AT1G04171, SNM1, AT5G62350, CER10,
AT4G08540, DD46, AT4G30030, AT5G59410, AT2G27460, AT3G54100, AT4G18030, AT4G08230, AT1G63880, RAV1, TPS21, MPK1, ADT5, AT2G14450, AT4G21420, AT1G68580, LSM3B, DIR5, PIT1, AT2G15710, AT5G19050, AT2G41415, AT1G64610, SHOT1, AT5G27010,
AT5G37381, AT5G16235, TPR13, AT1G51300, IDD14, AT3G52950, TCP8, MIR169e, AT1G64870, AT1G60730, AT3G43402, SOM, AT1G32049, BGLU34, RTFL8, AT1G25430, CPD, AT4G08602, HEMA1, AGL24, AT2G04570, AT1G64180, AT5G10780, MYB43, EXL5,
SMC6A, AT3G15630, NAC2, AT5G08650, AT2G31080, AT4G32790, SUT2, NRPD2B, GRF7, AT1G23910, AT4G36610, AT3G30391, SS3, AT4G22265, AT3G13800, AT5G20800, MIR160c, AT5G39995, AT1G50730, AT2G11320, AT1G30590, AT3G13010, MDAR4, ATG12A, GAMT1,
AT4G05490, AT1G54217, AT2G23330, AT3G30813, ABI2, AT4G03811, AT4G16960, AT1G15670, AT3G29120, AT4G15680, CBL, AT2G38730, AT1G70885, AT2G28580, AT1G26920, AT4G17930, CDC20.3, AT1G76600, AL6, ATSTE14B, AT1G11090, MYB66, SUP, IRX12, AT2G21430,
AT3G43442, NAC069, AT3G04760, AT3G13740, AT5G28190, AT4G37432, AT5G23430, ELF4-L3, AT5G24710, LKP2, AT5G04710, HPR3, AT1G29180, ATL15, AT1G49200, bHLH39, BLH4, AT2G05500, AT4G17280, AT3G53550, EIF4A-III, AT2G25120, AT5G38100, AT2G21920, AT1G17500,
AT5G36293, MEE62, EXO70D2, AT1G30080, PEX1, AT1G10410, TLP1, AT5G57345, GRP9, AT2G42460, AT3G42900, AT2G31540, ABCG21, MYC4, AT1G42490, PDE149, AT4G05091, AT4G24200, OXP1, AGL72, PUB38, AT5G26220, AT3G47510, AT1G43900, MIR166a,
PIN3, ATOEP16-2, AT4G05230, AAP6, AT2G40350, AT2G32160, AT4G27560, AT3G23690, TET8, GAUT15, APK3, AT1G68430, AT5G50010, GTE7, AT5G52272, RBE, AT2G34000, DOF4.7, UBP1A, AT1G05291, AT5G44680, PPD5, AT4G16165, HAP2, AT1G68680,
HDA2, AT5G37330, AT3G43352, AT1G13850, AT2G34460, AT5G04170, AT4G14746, RBOH F, PCAP1, AT5G20950, FAB1A, DWF1, AT4G23530, AT5G45560, AT5G35698, UMAMIT22, AT1G24420, QRT3, YUC4, ABCB27, AT3G45900, AT3G03070, AT5G14790, AT5G02690, AT5G11570,
AT1G76610, BGLU28, AT5G48595, DAA1, AT5G41730, AT5G01750, AT1G80380, AT1G13750, AT1G60610, AT3G07470, NRP2, AT2G27540, AT3G24240, AT2G05600, AT3G25013, AT3G48860, AT2G14535, DAG2, AT1G50390, AT1G71140, AT2G17500, UGT72E2, AT3G20530, AT2G37050, AT4G11310,
AT5G20885, AT5G41180, AT5G24180, AT1G47460, AT5G46025, AT2G36950, AT5G17700, AT1G72090, AT3G24332, AT1G73750, AT1G26797, AT4G33940, AT3G17380, Rap2.6L, AT3G25660, BCCP2, AT5G24390, AT1G22600, AT4G23000, AT1G69587, SEH1H, AT3G25795, AT4G29980, PRD1, EBF2,
NRT1:2, SCRL18, AT5G52882, AT5G16640, ABAP1, AT5G38030, AT1G23810, AT1G05040, AT5G35965, AT4G11810, AT5G44950, MIR395f, AT2G20835, UBQ14, AT5G49960, AT5G44080, PTF1, AT2G23910, ABCA2, AT4G25835, CASP, AT5G56840, FBA6, AT5G56865, PDE327,
AT5G38750, PDLP7, AOX1D, UMAMIT41, AT2G31140, ARR11, ELF3, AT5G01790, AT2G16385, BIM3, AT1G75170, AT4G13270, scpl44, AT2G07150, AT3G23950, AT2G14160, AT1G23410, AT2G15345, CCD8, HAT3, AT5G46610, U2AF35B, AT1G47606, PAL4, AT4G06489,
AT1G46840, DA1, SIAR1, AT3G49340, PCS2, AT5G59350, AT4G06538, RDUF1, AT2G43140, GA20OX3, AT1G35830, AT4G17270, AT1G37035, AT5G45200, PKp3, HBP5, STR18, AT2G19060, AT3G43960, UBQ3, MIR2111b, AT4G16563, NIP4;2, KNAT5, AT3G42390,
AT1G22720, AT1G43030, HVA22K, AT5G09720, AT4G18501, CNI1, AT1G54650, AT1G48540, MLO14, PERK8, AT1G48745, LCR31, MYB6, SKIP2, AT4G19112, EBS, EXT12, GLTP3, AT4G04990, AT2G37610, CPN60B, FAS2, GUS2, AT5G22100, SPCH,
AGO6, CPK4, AT3G28870, CYP706A3, NADK2, AT2G18620, AT2G16668, BARS1, PYK10, AT2G41840, AT3G03852, PGM, GAD5, AT1G70040, AT3G31373, ISA1, AT5G50450, AT2G05700, AT2G40815, AT4G02750, FTSH6, AT5G60470, AT3G32036, APL2, AT1G71280,
AT5G37880, LCR5, ASL9, AT3G43090, AT1G26430, CDKB1;1, DIN11, AT3G50170, AT1G45120, SNI1, VFB1, AT2G39590, MPK14, UGT74D1, BHLH100, AT5G58595, AT5G51800, AT5G36980, AT5G34905, ABI3, RHA1, GILT, AT5G41940, AT3G52990, FAH2,
AT2G20070, PAP19, AT5G01300, AT2G43795, AT3G26511, PP2-A11, AT2G13146, AT3G31312, AT5G28060, AT4G07920, PDCB4, AT3G13260, AT4G07336, ERF6, AXS1, AT5G51410, BGLU44, ABCC10, AT3G42710, AT1G20770, AT5G42420, HIT1, AT5G07685, AT2G34480, HEXO1,
CW14, AGL80, AT4G29905, WRKY23, AT1G19230, APG8A, AT4G30500, AT5G25585, AT5G35413, AT2G31860, AT3G29781, AT1G63230, AT1G10750, AT1G67635, AT1G76940, AT1G47330, AT1G65352, AT3G26782, AT1G14580, RGE1, AT1G20910, AT1G10090, AT4G22065, AT1G79190, AT1G48340,
AT1G60000, AT3G30680, FMO GS-OX2, AT1G17960, CAT6, AT4G00700, MYB59, SARK, AT3G46360, AT3G05770, AT5G39490, PIP5K9, AT3G56020, DPB2, MLO1, AT1G01240, AT3G13560, AT5G09450, LBD35, AT3G43120, PAB7, AGL17, BBX14, DWA1, AT1G22180,
AT1G53440, WRKY4, AT1G75960, AT2G16050, AT3G11620, CYP71B11, AT3G20510, EXGT-A3, AT4G16490, KAT3, AT4G08450, AT2G05915, AT5G46595, AT1G44940, ATHB13, PAD4, GAMMA-VPE, PMT1, AT4G37445, AT2G40711, AT2G25510, AT5G41330, AT5G47060, IRE, GA1,
HHP1, AT1G60680, AT3G15980, AT5G39430, AT3G44718, MIR169k, LCR49, PRP40A, AT4G08510, AT5G22810, AT4G05460, AT5G09975, AT1G77150, AT5G23640, AT2G19230, AT2G47560, AT3G42160, AT5G44565, AT3G19740, CYP51G1, PUM7, AT1G73760, DRB2, AT2G36325, EXO70E1,
AT1G33785, AT5G47930, AT5G41420, AT3G43826, AT3G45800, AT2G41960, AT5G50880, MEE16, NRT2.6, AT3G61715, AT5G66675, AT3G21481, PEPC1, AT5G64590, AT1G66320, AT4G18422, AT5G13880, AT1G07470, REV, AT2G35345, LON2, AT2G12935, PIP1;4, AT3G58310, AT3G21390,
AT3G13910, AT1G79150, AT5G60050, ACP3, U4.2, FMO GS-OX1, SDH2-1, AT5G47300, AT3G13672, CAF2, AT2G29995, ATCHX8, AT3G23245, AT2G14200, AT5G19490, AT1G17360, AT1G56612, AT5G28285, AT2G04035, AT3G26590, AT4G37240, AT1G12630, GLY2, LAC7, AT1G31072,
AT1G75530, AT2G05812, KNAT1, AT4G25410, AT5G62280, QS, AT5G10110, AT1G61710, AT3G24420, APRR6, AT5G08505, NRPA1, AT1G62230, AT1G43624, AT4G29240, AT2G04870, DL1B, AT1G25530, AT3G25280, emb1220, AT5G33303, AT5G46520, COR413-PM1, AT1G69070, AT1G26450,
AGL96, AT3G30147, AT5G58840, AT1G36850, AT5G47050, AT2G45695, GTE8, AT5G50130, AT3G24670, AT5G42591, CNGC5, AT5G44590, NIP5;1, AT1G51870, ASL1, SPT, TCP15, AT3G54750, AT2G34300, AT3G24060, AT3G45210, AT1G22120, AT5G39840, CLE6, AT3G24615,
AT1G24090, NHX2, AT1G20132, AT1G42980, AT5G10625, AT1G31040, AT1G66010, AT1G68552, AT5G47420, AT3G16510, AT4G32230, PEX10, RCI2A, TEX1, AT5G16730, AT1G47860, EGY1, AT4G30380, AT3G42460, AT4G04360, AT1G80400, SEP1, ILR2, ARO3, AT2G21420,
AT1G56490, AT2G22426, AT2G05642, AT1G75060, CLE18, AT3G04550, AT5G06610, AT5G02420, ELF7, AT3G20800, AT4G32700, AT4G09710, AT4G19200, AT4G31875, AT3G16310, AT3G43170, WRKY31, AT2G19146, LCD1, AAE15, JAL23, ARV1, AT2G16710, GGPS4, AT5G35416,
ATS1, CSLG3, HOS15, AT5G54340, AT5G07640, SEU, CUE1, AT1G73860, AT4G34550, AT1G55280, GH3.3, AT1G67050, AT2G04440, LCR42, AT5G56200, CYP79B3, RTFL11, AT3G06545, AT1G19040, AT4G08953, UMAMIT10, MIR828, AT3G15940, RUS2, AT1G64710,
AT3G44245, AT2G25980, AT5G41470, ZFP1, AT4G22730, ER, SNX1, AT5G44260, KRP6, PEN3, AT3G03560, AT3G58300, AT1G10800, AT4G07340, AT1G64405, IPT4, GNC, AT2G34357, NAC089, UMAMIT14, AT2G09800, ECH2, AT1G78500, AT5G28830, AT2G40510,
AT5G49334, AT1G52200, AT4G20230, AT5G22270, AT5G22210, AT2G42450, UBP16, AT3G22492, ADS2, AT1G75190, AT3G23940, AT1G54450, AT2G26050, AT1G63480, AT2G32360, AT5G51770, AT5G43830, AT5G28850, AT2G25450, AT2G07640, AT2G28671, AAP4, AT3G10310, AT4G12426, AT4G20190,
MTA, NUDT17, AT1G73380, AT5G34851, PPD1, AT5G01890, AT4G09630, AT3G09735, AT3G28270, AT1G19900, AT5G62910, AT3G29572, AT5G57950, AT1G02074, AT1G68905, AT3G14410, AT5G37080, AT4G39700, AT5G23840, SHN1, AT3G55540, AT5G28143, AT5G28820, NAT7, CYP708A2,
AT1G43810, AT2G16016, AT3G04150, AT3G57370, SOB5, MYB108, AT3G20450, AT5G41540, AT1G50410, AT2G18938, RALF23, AT2G40860, AT1G28510, AT5G51780, CYP89A6, AT2G45180, AT5G52410, AT2G07240, AT1G53430, AT2G41730, AT2G33890, NAKR3, AT3G05727, MIRO2, AT1G60690,
AT2G10900, LSM1A, AT4G20220, AN3, AGL55, AT3G52830, AT4G19750, RAB8C, AT2G44660, AT4G14200, GILP, GONST2, AT4G12890, AT2G13110, AT1G20640, AT3G46086, AT4G16750, AT2G01440, PP2-B14, SPA1, AT1G70581, RAN1, AT5G41490, AT2G11450, AT1G55207,
AT3G42115, AT5G43211, AT5G41494, AT2G14843, ABCG13, AT1G05320, STY1, AT3G28420, LBD42, AT3G61389, AT2G14830, SMAP1, AT5G46530, MYB110, AT4G26920, AT3G28370, NPQ6, AT2G44010, HKL3, AT5G32460, EXPB4, AT3G27329, VHA-A3, AT1G45242, AT2G44140,
AT2G01220, PYD4, REV3, AT5G37352, CP1, CSLA02, AT3G50130, AT2G10256, IRT3, AT2G04795, CPK27, SAHH2, IAA1, AT4G39380, AT1G52780, AT5G39471, AT4G16442, CKX3, bHLH093, AT3G15351, AT1G69572, AT3G62550, LCR67, AT3G59950, AT2G11420,
AT2G46572, AT1G58220, AT5G49380, AT2G05518, CYP59, AT5G63190, AT5G42840, OZF2, AT1G76070, DGK6, LBD25, PRT6, bZIP44, AT1G78010, BZS1, AT1G21525, AT3G43240, RSU1, AT4G13790, ISA3, AT4G02100, AGL62, AT5G18500, MIR395c, AO,
CYP76C6, AT5G14920, AT3G01185, AT3G62490, AT5G44470, MIRO3, AT2G27500, AT3G08620, AT3G12640, AT2G38370, AT4G08995, UMAMIT43-psi, AT3G50140, EC1.5, AT3G44450, AT1G68390, ABF2, AT3G46616, NHL2, AT2G13116, RH1, WRKY50, AT5G28056, AT3G60238, AT3G57490,
AT4G14103, AT2G25280, AT1G77405, AT5G10750, AT4G32380, FRUCT5, AT4G15040, AT3G11505, AT4G26620, AT3G26530, ARF19, AT5G28237, YUC8, AT5G36125, AT5G33380, PMR5, AT1G30190, AT4G13500, AT3G15160, AT1G70970, AT1G17665, AT3G49162, AT4G16745, AT4G02900, AT2G09830,
AT4G21880, GPX6, AMSH3, BST1, NRT1.7, LCR33, AT2G39782, PDX2, AT4G30090, ARI8, ABCG11, bHLH34, AT5G39533, AT1G43570, BPM6, RGF5, AT3G46600, AT2G47670, AT1G47680, AT4G03470, FAD5, AT1G31870, AT1G75570, AT5G43150, ATOBGM,
AT2G02830, BGAL8, RAD52-1, AT1G74460, AT2G19050, AT1G69800, AT5G45500, AT5G59330, AT3G16800, AT3G06145, ETC2, AT3G21570, AT5G57126, AGP2, PUB22, AT1G69825, AT5G56830, AT5G28927, TOM20-3, AT1G32045, AT4G13550, AT1G43040, AT1G11640, AT4G28450, PCR1,
AT1G56270, AT3G09100, AT2G22400, AT2G41930, AT3G62850, AT2G19803, AT5G20790, AT3G50610, CYP78A10, AT1G68730, AT4G08267, MCM5, SAUR9, AT3G53930, AT5G51790, AT3G63210, AGD6, AT1G54095, AT3G25233, AT3G53010, AT3G07010, NdhU, AT2G01580, AT1G33120, AT1G33440,
CRK12, AT1G17350, AT3G47650, AT4G34920, AT5G26015, AT1G58150, AT1G21580, IAMT1, AT2G44850, AT3G09250, AT3G25750, AT3G43425, LAS, AT5G25820, APS2, AT4G04790, FAF4, AT5G29026, AT1G49490, AT2G32030, PIL1, MDHAR, AT5G49870, AT5G59100, AT4G04693,
THI1, AT1G26921, AT2G20780, AT4G05070, AT3G30875, RL2, AT5G06490, AT3G43359, AT3G22920, AT5G15990, TIFY7, SRS2, AT1G49460, AT3G57770, ROL5, AT1G68700, AT4G27654, AT5G42170, AT1G02810, AT2G32200, AT5G46820, AT4G15710, AT1G66210, EXPA23, AT3G44610,
AT1G24250, AT5G65040, AT3G05830, KICP-02, bZIP4, AT4G28460, Y14, AT5G43040, AT5G45428, ACR8, PGSIP1, OLEO4, AT4G18255, AT2G38390, AT3G19680, CYP71A22, AT4G29110, AT1G32570, cICDH, MAPKKK17, KT1, VLN4, AT1G35535, CIPK16, AT4G08850,
AT2G28720, AT4G39240, DUO3, THE1, AGO1, RPM1, AT2G04235, AT5G50345, AT3G59180, TIP1, AT4G26810, AGP31, LINC2, AT5G12323, AT2G02190, AT2G19530, AT1G35330, AT2G45670, AST91, AT2G36110, AT1G28307, AT2G18490, PFK1, RABA4E, MIR414,
CSTF64, SUVH2, AT5G40316, MEE69, AT1G69910, AT3G12620, AT3G20555, PP2-A13, AT1G13130, AT1G55950, AT1G42610, GLR3.5, MYBL2, AT3G02290, AT2G42340, AtCDC48B, AT1G03370, AT1G69650, AT2G26690, AT2G32970, AT3G29830, AT2G48075, AT4G11190, CRK3, AT1G33770,
AT5G39205, AT1G10820, AT5G44495, GIP2, AGP22, AT2G02590, AT5G26617, AT1G27213, AT1G17200, AT3G10430, AT1G19210, AT2G27440, AT1G51970, ESR1, AT3G26130, AT3G22970, RGF8, AT5G56690, CLL2, AT3G01250, AT2G25185, iqd15, AT1G45015, AT5G64010, AT5G22990,
BBX28, AT4G08869, AT3G19010, AT3G15530, AT1G57600, AT3G23109, IQD25, AT3G51200, AT3G30330, AT4G17585, AT4G15563, AT2G20110, PSS1, AT4G14780, LCR66, PDE318, HMA4, PP2-A8, AT2G25690, AT2G40316, BAG6, AT1G62863, AT2G23067, AT1G02660, AT3G13900,
ACA9, AT5G62030, AT1G20750, bZIP75, AT1G09500, AT4G01290, WUS, AT3G17225, BFT, AT2G11891, HVA22F, AT1G28810, AT5G42510, AT3G32029, CYP78A7, RS40, AT1G53350, AT1G75620, SOBIR1, AT2G07570, TRP1, AT3G22560, AT5G19720, MCM2, AT4G06558,
THY-2, AT4G13070, AT1G69190, XIH, AT5G47928, TPS03, AT2G24950, WRKY25, AARE, CKX2, ERF38, MSRB2, AT2G14850, AT5G16486, AT4G19370, AT3G32975, SGF29a, AT2G22802, scpl10, AT1G53340, AT1G63200, NCED6, AT3G55020, UCP5, AT1G63820,
AT2G03560, LCR7, BT4, AT2G47440, SK8, CYP722A1, AT4G25280, AT5G62890, AT1G79640, PUB8, PPC4, EMB976, AT5G56960, LDL2, MYB74, AT1G44050, BPG2, AT5G50760, AT5G45920, AT3G10590, AT3G07670, AT5G58420, CHX21, XYL4, AT1G56310,
AT3G26860, TRO, NST1, AT3G33011, AT2G13895, RIK, AT2G31018, MYB47, AT5G46040, ALA3, AT3G33148, APK1A, AIR12, CYP705A2, AT1G61850, AT1G72820, AT3G59480, AT1G63920, ARA1, MC6, AT1G54730, AT1G50780, AT4G11945, CRY1, AT1G31990,
ABH1, EMB1270, MSH7, AT2G09890, AT1G11185, AT4G06568, CYP705A13, AT3G33565, AT1G35340, ALDH11A3, AT2G34820, EML2, AT1G61920, AT5G28288, DPBF2, AT2G45750, AT5G24690, AT5G45960, AT3G22450, AT5G17410, DPA4, AT2G06240, AT2G04720, CSTF77, AT1G48010,
ATK1, AT4G10080, AT1G57850, AT4G03740, AT2G46995, PUP3, AT3G33169, ACA8, AT5G46900, AT3G17580, AT2G03972, AT1G30580, AT5G24210, AT5G53610, AT1G33320, AT1G75388, AT3G22230, AT2G15860, AT4G36820, AT1G42440, AT1G69130, AT5G27930, AT2G02960, AT2G43670, AT5G34861,
AT5G26280, AT1G57760, AT2G44330, AT1G04660, BT1, AT3G30730, AT5G44910, AT2G42660, DEG16, PKS1, AT5G35555, MLP28, HWI1, AT1G02300, AT1G29770, AT2G44800, AT5G36240, AT1G50790, CSY2, CAX2, ABCB25, SNRK2.7, AT1G56520, AT5G03110, AT1G48820,
AT4G14520, AT2G28460, AT5G52020, AT1G31050, AT4G24130, AT1G52310, ATXR6, AT1G68735, SWEET17, AT5G59662, AT3G47800, AT2G10605, AT5G57150, LQY1, ILL5, AT1G43145, AT3G50340, MAPKKK19, AT1G06149, OXA1, NRT1.1, AT2G40995, AT2G14510, AT1G55615, AT4G07460,
TGA7, AT5G60840, AT3G28850, PDE135, AT1G70120, AT5G64110, AT1G70380, ATM2, AT5G14105, AT1G54740, AT1G34042, AT4G35510, PDIL5-3, AT2G01300, AT3G28923, AT2G15160, AT1G48330, AT2G14605, PHE1, AT3G15115, AT5G55900, AT1G21925, AT1G35760, AT3G52500, MYB57,
AT1G70944, AT5G29053, RVE2, AT2G14990, AT2G28970, AT1G71695, AT2G19460, AT2G21120, AT5G59490, AT3G51870, AT5G60142, AT5G10950, AT1G43690, PAB4, AT1G34470, AT4G00356, AT1G51350, AT2G01330, AT5G03450, AT5G49470, APD1, AT5G44840, WRKY65, AT3G09505, AT3G52480,
AT5G41755, TET4, AT4G03160, AGP14, AT4G23870, AT5G10320, AT3G59490, AT4G14980, MIR865, ATJ6, NF-YB1, AT3G57020, VIM2, AT2G01130, AT4G07812, AT5G66960, KP1, GUN5, AT3G23160, RD21B, AT1G22890, AtMT4b, STRS2, KNAT6, AT1G35110,
AT5G48900, AT5G07310, AT3G14380, AT5G62950, AT1G78040, AT1G47740, AT4G26660, AT5G56368, AT3G62570, IPT5, AT5G65660, AT2G20560, AT5G46230, AT1G16940, ICME-LIKE2, AT2G42835, AT4G08610, BOP2, RBP1, AT3G60370, AT3G53580, AT5G61670, MIR156g, CYC3B, AT1G15320

Transcription factor: LHY (AT1G01060)
